Phenotype: Hyperactive patellar reflex
Species: Homo sapiens
Database: Human Phenotype Ontology gene annotations
Identifier: HP:0007083
Synonyms: Hyperreflexia in knees; Overactive knee reflex
Parent terms: is a Lower limb hyperreflexia; is a Proximal hyperreflexia

Genes with this phenotype in their diseases (20):
- ALDH18A1 (aldehyde dehydrogenase 18 family member A1): Autosomal dominant spastic paraplegia type 9B (ORPHA:447757, frequent)
- ANO10 (anoctamin 10): autosomal recessive spinocerebellar ataxia 10 (OMIM:613728, 8/8)
- ARL6IP1 (ARL6 interacting reticulophagy regulator 1): hereditary spastic paraplegia 61 (OMIM:615685, 2/2); Autosomal recessive spastic paraplegia type 61 (ORPHA:401780, frequent)
- ATP13A2 (ATPase cation transporting 13A2): Kufor-Rakeb syndrome (ORPHA:306674, occasional)
- COX4I1 (cytochrome c oxidase subunit 4I1): mitochondrial complex IV deficiency, nuclear type 16 (OMIM:619060, 1/2)
- HARS1 (histidyl-tRNA synthetase 1): Usher syndrome type 3B (OMIM:614504, 3/3); autosomal dominant Charcot-Marie-Tooth disease type 2W (OMIM:616625)
- HEXB (hexosaminidase subunit beta): Sandhoff disease, infantile form (ORPHA:309155, frequent)
- IBA57 (iron-sulfur cluster assembly factor IBA57): Autosomal recessive spastic paraplegia type 74 (ORPHA:468661, frequent)
- MTPAP (mitochondrial poly(A) polymerase): spastic ataxia 4 (OMIM:613672, 5/6)
- NONO (non-POU domain containing octamer binding): Macrocephaly-intellectual disability-left ventricular non compaction syndrome (ORPHA:466791, occasional)
- PGM3 (phosphoglucomutase 3): PGM3-CDG (ORPHA:443811, occasional)
- PNPLA6 (patatin like domain 6, lysophospholipase): Boucher-Neuhauser syndrome (OMIM:215470, 3/9)
- SACS (sacsin molecular chaperone): Charlevoix-Saguenay spastic ataxia (OMIM:270550, 18/18)
- SDHA (succinate dehydrogenase complex flavoprotein subunit A): Isolated succinate-CoQ reductase deficiency (ORPHA:3208, frequent)
- SDHAF1 (succinate dehydrogenase complex assembly factor 1): Isolated succinate-CoQ reductase deficiency (ORPHA:3208, frequent)
- SDHB (succinate dehydrogenase complex iron sulfur subunit B): Isolated succinate-CoQ reductase deficiency (ORPHA:3208, frequent)
- SDHD (succinate dehydrogenase complex subunit D): Isolated succinate-CoQ reductase deficiency (ORPHA:3208, frequent)
- SIGMAR1 (sigma receptor chaperone 1): autosomal recessive distal spinal muscular atrophy 2 (OMIM:605726, 3/3)
- SPTAN1 (spectrin alpha, non-erythrocytic 1): neuronopathy, distal hereditary motor, autosomal dominant 11 (OMIM:620528, 1/1)
- TUBA4A (tubulin alpha 4a): spastic ataxia 11, autosomal dominant (OMIM:621226, 12/12)
